L-leucine transport
Homo sapiens, Harmonizome dataset GO Biological Process Annotations 2025

Link: http://amigo.geneontology.org/amigo/term/GO:0015820
Set type: biological process
Association: gene-biological process associations from curated gene annotations
Measurement: association by literature curation

Genes (10):
SLC7A7 SLC6A17 SLC3A2 SLC7A5 SLC43A2 SLC7A8 SLC43A1 SLC7A6 SLC6A15 LLGL2
